# GOBP_PROTEIN_CONTAINING_COMPLEX_DISASSEMBLY

Organism: Mus musculus
Source: MSigDB 2026.2.Mm, GO biological process

protein-containing complex disassembly

Members (271):
Tpx2, Ccn2, Myc, Cltc, Map6d1, Ppp1r9b, Cracd, Arhgef1, Apc, Htt, Abce1, Nedd1, Ubqln1, Mical2, Ccdc88c, Kif18b, Katnb1, Igtp, Mcoln1, Smarcc2, Igf1r, Camsap3, Snx14, Synj1, Akap5,
Zfand1, Clasp1, Shfl, H2ac25, Tpm1, Epg5, Atp2a2, Capza1b, Rdx, Smarce1, Scaf8, Chmp3, Gabarapl1, Atg12, Lmod3, Smcr8, Stmn3, Map1s, Bbof1, Calcoco2, Calm1, Nckap5, H2bc1, Pif1, Evl,
Kif18a, Pdxp, Pex10, Cfl1, Spef1, Stx17, Trpv4, Tmod3, Ppp1ca, Tmod1, Mpo, Rnf25, Kif5b, Atxn7, Dyrk3, Supt16, Upf1, Clec16a, Rubcn, Tmod4, Firrm, Twf2, Stmnd1, Nrg1, Ckap2,
Tecpr1, Hemk1, Rnf14, Smarcd3, Carmil2, Lmod1, Pex12, Asph, Cfl2, F2rl1, Cib1, Dnajc17, Pex5, Smad7, Sgk1, Scin, Adrb2, Phf23, Kif19a, Nsf, Svil, Fgf13, Chmp1b, Shisa5, Vmp1,
Jmjd4, Twf1, Ogfod1, Calm2, Mfsd8, Chmp7, Apc2, Tom1, Trim21, Gabarap, Ssrp1, Atg5, Gas2l1, Snapin, Avil, Rhoa, Lima1, Htr1a, Arid2, Camsap2, Tfip11, Setx, Gas2l2, Wdr47, Vill,
Sh3bp1, Dstn, Napa, Tbc1d25, Vps4b, Ddit4, Becn1, Arpc2, Spast, Vps39, Capzb, Scaf4, Kif24, Mtpn, Chmp5, Ccsap, Insr, Atp6v0a1, Smarcc1, Kif2b, Nav3, Nes, Atad2b, Oga, Cln3,
Per2, Actn2, Eml4, Eps8, Stmn1, Trim54, Sh3gl1, Atp6v0a4, Taok1, Etf1, Bmerb1, Hdgfl3, Uvrag, Lamp2, Arid1a, Camsap1, Rpl23, Bnip3, Smarca4, Pym1, Capza1, Rp1, Klc1, Calm3, Nckap5l,
Ckap2l, Mical3, Stmn2, Gak, Fignl1, Pex2, Fyco1, Map2, Chmp6, Kif21a, Snap29, Add1, Traf2, Flii, Chmp2b, Clasp2, Map1lc3a, Tmem39a, Capza2, Mid1, Vamp8, Atp6v0a2, Pik3r4, Mid1ip1, Lmod2,
Aurkb, Wnk1, Smarcd1, Pik3c3, Vil1, Vps33a, Grwd1, Tnf, Hspa8, Stmn4, Vps4a, Irgm2, Carmil1, Chmp4c, Add3, Diaph3, Wdr1, Plek, Zmpste24, Pex14, Aqp2, Smarcd2, Kif2c, Arhgef2, Sema5a,
Map1a, Cebpg, Mtrf1, Gspt2, Map1lc3b, Gspt1, Pik3ca, Ttbk2, Swap70, Chmp2a, Atad2, Elp6, Mtrf1l, Vcp, Rubcnl, Chmp1a, Add2, Irak3, Faf2, Hdac6, Napb, Gsn, Tnp1, Smn1, Mrpl58,
Map1b, Smarcb1, Atg14, Tmod2, Prr3, Mrrf, Ubqln4, Plekhh2, Capg, Afg2b, Ppp1r10, Stx1a, Dnajc6, Specc1l, Gabarapl2, Mtrfr, Shroom2, Vps16, Capza3, Mical1, Irgm1

Exact source: GO:0032984
